chloride channel complex
Homo sapiens, Harmonizome dataset GO Cellular Component Annotations 2025

An ion channel complex through which chloride ions pass. (Gene Ontology, GO_0034707)

Link: http://amigo.geneontology.org/amigo/term/GO:0034707
Set type: cellular component
Association: gene-cellular component associations from curated gene annotations
Measurement: association by literature curation

Genes (7):
CLCN7, GLRA3, BEST2, BEST1, ANO6, GLRB, OSTM1
